Organism: Homo sapiens
Source: Harmonizome dataset GO Biological Process Annotations 2015 (part 2 of 2)
Set type: biological process

Genes, continued:
TINF2 BNIPL SMURF1 IRAK2 HIF1A IL1B PAX4 MMP11 TRPV3 NGFR SGSM3 PPP1R37 TACR2 KRAS MED27 HUS1B GRM3 PA2G4 FOXB1 ERCC4 PGAP2 OXTR CACNA1A ADARB1 FLNA
JADE1 CDC73 BBS4 SFRP1 PRG2 POLR2D CNOT6L SAMD11 PIK3R1 CUX1 MAD2L2 NLK TOPORS GTF2H3 ZCCHC9 ECM1 CRY2 UMODL1 CCN5 ABI1 CIAPIN1 CTBP2 ITPR1 DYNLL1 PRKAR1B
DAOA MAPKAP1 BHLHE41 TBPL2 PTGS2 ATP5IF1 MT1H KISS1R RNF41 GADD45B GTSE1 LAMTOR5 MIDN CYLD PPP1R9B RHOH AURKB TRIM38 DBNDD2 BLM SLC7A14 LEMD3 CST4 SNCB COMP
CAPG CREBZF UBASH3A SIN3B CD300A MAEL HNF1B CNN2 ZNF91 IGFBP3 MAGED1 RPS14 MLLT3 MALT1 SNAPIN EPHB2 ESR2 CBX3 PODXL IGF2BP2 CORO1A PLAC8 HRAS GABRA5 ZBTB38
TIMP1 PBRM1 IL1A TEX14 SERPINA1 ZNF85 RARB GATA1 PDK4 NFKB2 ARID4A RIPK1 ATG7 BIRC6 NELFE RRM2B SERPINA3 SCRT1 AIP KAT8 DRAP1 SLC25A5 GPR161 HTR1E PHACTR3
SRSF6 DRD3 ATG5 NDRG2 AKT1S1 TEAD2 PTPRR ALOX15 VAT1 BCL7A RELB IKZF4 NFX1 WNT3A FOXC2 PKDCC ARPP19 DLX2 FGA MEPCE CCK LPXN BMP2 MTCL2 VPS72
KLF2 CHRNB2 PDE4B UBE2V2 HMGXB4 WNT10B PRKRIP1 ATF4 DUSP2 COPS8 SNX33 NIPSNAP2 COPS2 DLG2 ATXN2 UBC MX1 SOX6 PSMB9 PALB2 FLT4 DDAH2 RAD9A PLAG1 PRG4
VPS4B PLG TMSB4X XAF1 MYD88 NOSTRIN PPM1G PKD1 USP17L2 SFRP2 RPS6KA1 ADAMTSL2 CBL GATA3 TPST2 GAL CHEK2 BCL2A1 PRKAR1A ACTC1 DND1 TSPO MOSPD1 ACE GRK3
SACS FAM111A PSMB8 KMT2B JAK2 CAPN3 AMOT GCLM GRB7 RAB7A NAIP FGFR3 RAMP3 RNF139 FAM3D DAD1 ZNF536 CCR2 ARHGAP10 ZNF136 R3HDML SCT SUFU TLE5 PER3
BTN2A2 PODN ASIC2 ADAM10 AK1 GADD45G PURA DDIT4 RMP64 RARRES1 CTTNBP2NL CAPRIN1 KLF15 IPO5 NAT8 ATP1A1 BSCL2 NKRF IMPACT FBXO7 CBLL1 ALX1 CST2 VIP STXBP3
KDM5B ERI1 MBNL3 SALL4 RELA PTEN PIN1 IFITM3 ASS1 UIMC1 SFI1 SERPINC1 GPAM BMP4 SYVN1 RIMBP2 FADD BAK1 TAOK3 DIS3L2 TAPBPL SNX25 PRDM8 RGS9 PRDM13
SPARC SS18 EGR1 CREB1 CAVIN3 RBCK1 BMF EGR4 ASB1 TAX1BP3 CTDSP1 NPC1 ZNF174 PRMT2 TNFRSF18 IL26 LRPAP1 WT1 ITIH3 PCDH11X KDM1A PRDX2 RRAS THAP12 ELL
APC SEMA3A PLPP1 AVPR1A PCBP2 CYP4F2 SFRP4 FYRD1 GALR3 DMTN PTGES DRAXIN KIF14 CD55 CNTF UBASH3B IRF2BPL INPP4B TMPRSS6 RNF135 PAX9 CPEB4 UTP20 SERPINI2 IFT172
FGF3 MCPH1 SSTR1 MAD1L1 ADIPOQ BNIP3 LCK MPV17L HOXD9 HSH2D DVL1 SRSF9 PRPSAP2 GIPR BCL2L2 RDX MLXIPL JARID2 PARP1 TLE1 RGS12 SMARCA4 DNAJC2 SYTL4 NKX6-1
ATRX RHEB ANGPT4 MTERF3 KMT5A TP73 ATP8B1 SST DPH3 NSD2 HAS1 EPS8 MTA1 PBXIP1 ATF2 BTBD17 INSM1 NR1I2 ZMYND11 DLG3 ESX1 SRSF12 BUB1B CSK PSMD11
TNFRSF4 MEIS1 DVL2 MALSU1 IFIT1 PAX5 ORMDL2 PRDM6 NANOS2 KDR CIART FARP1 VWC2L GLI2 EGFL7 DR1 CNOT9 PINK1 CACYBP SMARCA2 ZBTB42 FOXG1 RAPGEF1 CRTC3 CDC5L
TNFRSF9 GIPC1 CASP8AP2 ADGRB2 F2RL1 GPRASP1 STAT5B TSC2 RECK GALR2 TRIP6 SELENOS SAP30BP ZPR1 BMP8A TNRC6C VAX1 ADAMTS1 LBP PTN ASTN2 HENMT1 CAMK2N2 RPS6 GFRAL
GATA6 GOLPH3 SOSTDC1 NABP2 UTS2R ICAM1 USP14 ID2 TSHZ3 MAVS TRIM26 B4GALNT2 LZTS1 NKX2-5 RHBDF1 DFFA BCL11A TLE4 ASPH THAP5 DDX5 RBP4 LTF KLKB1 GRIN2A
IL23A RASAL3 GDF5 ZNF425 BACH2 TGFBR2 SAR1A DNMT3B KMT2A PSMA6 PKMYT1 PDCD4 MSH2 CLASP1 MAOB TFDP1 NIBAN2 NLRP6 NTRK2 HINFP PFDN5 PRDM14 RNASEL IL33 TBC1D4
CD40LG VIPR2 PNPLA2 TRIM32 ABCA1 CR1 NCK1 PSMD2 CALCA RFX5 SERTAD2 PCSK9 AKIRIN2 FOXM1 BTAF1 NCBP2 KMT2D ASH1L NFIA GCG CABIN1 TRAF7 CCDC85B MAGI2 ORM1
CDC27 NUAK2 ATP1A2 MELTF THRB GRIN1 ACTN1 PPT1 PHACTR4 PATZ1 BIRC3 BCL11B ARAF FABP6 LAG3 FEV MLH1 EMP3 PRKRA ABHD2 FOSL1 NR2E1 CTNNBIP1 KRT18 PTK2
PPIF TGFBI UBR5 PINX1 PDCL3 KIAA0319 URI1 SEMA3F OLIG2 EIF2AK3 CLASP2 LPAR1 AKT1 CD109 DAPK1 COL28A1 IRF8 MNT COL5A2 FBXO5 PRTN3 NRARP CTSV RORA BRINP2
NFE2L2 CRH HMG20B HMGB2 BDKRB1 PSMC3 SLC25A27 EIF4G2 GTF2H4 PIWIL1 WFDC1 RAB11FIP3 ACOD1 XIRP1 TRRAP CCL5 SBNO2 TRIM39 PHB1 APOBEC3C PHF2 PLEKHA1 NELFB TRIM11 TBX6
ADD2 ADAM17 NDNF CAPRIN2 TNNT2 EIF4A3 CRYM IRF6 APP KCNH2 AREL1 GPRASP3 ERCC3 OLFM4 FHIT TMSB4Y IRS1 REL AKAP10 LOC102725035 OFD1 TBC1D30 PRKACA SEMG1 SCAP
HEXIM2 HEPACAM RACK1 APBB2 RASSF5 DLX4 ACADL PSMG2 COL1A1 NHERF1 ITGA5 SERPINB2 GPD1L GMIP NEDD4L FCRLB PLPP7 KIF26A SPHK1 TCF21 CD2BP2 ROBO4 TBX20 ITGA3 RPS6KA6
NR6A1 BNIP1 WFDC10B DPT MAPK8IP1 MXD1 ROCK1 GRIK2 BMPER AHR BARX1 NOC2L PASK MAPK14 NOCT FNIP1 NUP153 ERP29 LAMB1 BMPR1B HUS1 POLR1F PTPRG PRNP PABPC1
PF4 CASK GRHL2 APLP2 CHRDL1 DUSP21 ANKRD27 ZP3 ZKSCAN3 CIITA SFSWAP FBXO2 ST13 RASA1 CTBP1 SRPK1 NKX3-2 EED WNT9A BRAP MISO1 SERPINB10 MMP28 VAMP8 CUL1
TRIM40 PLIN5 ADIPOR2 IL23R LRRK2 ADGRA2 WASL WFDC3 METTL3 RNF169 YBX2 IL2RB TERT STAT6 DGKZ PDC TRIM24 MYCN LILRB1 PGR A2M FOXO4 NDFIP1 SLC11A1 RPS27A
CAMSAP3 NCOR2 ADRA2C MSC ETV3 DRD2 LMNA CARD18 MED31 NR4A2 JAG1 NAA38 STK40 INHBB SHROOM2 GALR1 PI15 AURKAIP1 HTR2B HSBP1 TMEM225 TIMP4 NR5A1 TNFRSF21 VIL1
KCNRG PAF1 NR1H4 REST RNF149 PPM1E RNF126 MT1A AZU1 PHB2 SPHK2 TGFB1 EPX BCR C5 NEUROG3 ANKRD17 VSIG4 PRG3 HYAL1 BICD1 DUSP5 HDAC9 PSME1 PRMT5
SORT1 ZNF746 TERF2 NFKBIA PELI3 PDE6D FNIP2 KAT2B FOXP4 TPH1 CCR1 DNMT3A KLF12 CERS1 ZBTB17 CEBPA POLR2H SEZ6 TGFBR1 MYBBP1A CDKN2C S100B LGALS1 SMARCE1 MMP14
LDOC1 PRKAB2 MTDH MUC1 CCDC22 CYP26C1 IFNK STAT3 STK24 RUNX1T1 NOG MAP3K10 SHARPIN MAD2L1 RECQL5 NPR2 NR1I3 NME5 RBBP4 ZFP57 TNRC6B FKBP1B CCNF ANAPC5 WNK4
WNK1 SVIP POLR1D CELA1 CST11 CAV1 F2 IQGAP3 ATR HSPA9 MZB1 DAG1 CLOCK TFF1 PTPRM NPY2R PLK1 WNK2 APOBEC3B CD2AP PDGFB LPIN1 NKX6-2 GPR37L1 HERPUD1
ITIH4 STK3 PXDN CCNK GRK4 TAF3 ISG20 RAG1 HOXA9 CCN4 TIPE1 PTHLH NDN SVBP TP53TG5 GUCY1A1 DPEP1 MAG OGG1 CTCF SETD6 PROKR1 NRIP1 SETD1A SMAD1
CBX4 WDR77 DPPA3 TWF1 NR1D2 SOX14 MDFIC GZF1 GMFG STMN3 RPTOR NFKBID RNF207 HECW1 ERCC1 MYO1F BMERB1 G3BP1 ANAPC1 NDUFA13 HLA-E GPR68 CD3E S100A1 SNX3
DTX1 ATAD2 MIEN1 TP53INP1 SSTR3 ANK3 TBL1X NOTCH2 PPP1R1C ZGPAT SLC30A1 HCRT SETDB2 PICK1 SMYD1 DRD4 TRH CD46 FASLG STMN1 HEYL HLX DCSTAMP EIF4A2 DCC
SPI1 CDK5R1 RETN CTNND1 PDE5A ZNF350 FZD8 NCOA2 STAM PPARG CGRRF1 JAZF1 PPP1R14A NOX4 SRF TMEM176B C10orf90 NKX2-6 CDKN3 ALB TFAP2D POLR2L CHRDL2 IAPP PARPBP
REG3G AGAP2 MED14 PSMA8 ESR1 SRGAP3 ELFN1 MXD4 ZNF217 IRX3 VSX2 ESRRA LHX3 ASCL1 VSIR LIMS2 TRDN ADAMTS8 C5AR2 GSN SRSF10 MEFV ASZ1 TNNI3 HP
BAG1 DICER1 KLF5 IKBKB SOCS5 SIX3 BMP7 TES CDK5RAP1 ATP7A PTPN14 DCUN1D3 IFT74 CIRBP PSMB3 TLR9 SF3B3 PHPT1 POU5F1 ANXA4 KLHL22 RNF34 ADRA2A TAF1A NPHP3
UBN1 SCGB1A1 SPRY2 PLK3 ITGB3 PYDC1 CBX5 CST8 DMRT1 HHIP MTOR INVS LMO1 PSMC6 TRIAP1 PHACTR2 IFI16 AP2A2 OVOL1 RFX3 ZNF655 FIGNL1 BACH1 LMTK2 RAP2C
MBL2 DNMT3L ASMT PPP4R4 CPEB3 ANG CCDC8 ANKRD33 HSPA5 KNL1 NBN LIF RIGI CAB39L E2F1 TUSC2 ABHD6 IQGAP2 CHMP4A SYNJ2BP EPO MCOLN1 NOS3 KHDRBS1 GATA4
ENPP1 RGS18 LXN RAB7B DUSP19 KLF10 NR4A3 ARID5B CNTN2 TAGLN3 CEP43 PPP1CC ADNP CYP27B1 HES3 PSMD5 SPTBN5 EFNA1 PPP1R13L SOX17 RFFL POLR2I GCKR TNMD AKT2
BATF3 TSC22D4 ZFPM2 SOD1 IL36G CD37 NEIL1 YWHAH FZD7 MYOCD CLIP3 TFF2 IFT52 NAB1 STIL DOCK8 MED15 MBD1 TNK1 PRCC RBM15 PSMB7 PPP1R13B HIGD1A RNH1
MAPK15 FAM89B AZIN2 KCTD1 TDG DLK2 CHMP4C MYADM NELL1 PCM1 CTH RAF1 USH2A COL7A1 RGSL1 STRN3 RAD18 AR CRIM1 PTGER4 CYP7B1 TAC1 GPATCH2 FGF19 BRINP1
NANOS3 GJB6 IL11 TP63 RANGAP1 USP3 CYP4F12 RYR2 ANKRD1 SUSD2 CYP26B1 TCAF1 DACT2 PIF1 DEPDC1 PRDM4 ABL1 PRAMEF6 ARRB2 KEL OLFM1 POLR2B HSP90B1 ACVR1C SIRT7
DLL3 LMBRD1 CDK5RAP3 FABP4 PROP1 HTRA4 APCS ING4 CNOT11 PPP1R26 PDCD6 APOBEC1 MLIP CC2D1B HADH WWP1 LINGO1 TBC1D14 AHI1 WWTR1 ZNF703 HCAR2 LCMT1 DNAJB5 CCND1
ARHGEF7 DCAF1 STXBP1 SERPINB1 ADORA2B POLR2F SERPINF2 AVEN SSTR2 AEBP1 PCGF2 ETV7 ZNF358 SSC5D ARHGEF15 RBBP7 NFIB CBFA2T3 SALL1 LRRFIP1 SLC25A4 MTF2 DAPK3 CDYL DLC1
SPINK8 ZNF366 IFITM2 ANKRD2 LGALS3 S1PR1 MAP1B GABPA GLRA1 TFEC RGP1 SERPINB5 ATP8A2 CLN3 ZGLP1 HSP90AB1 TRIB1 FFAR4 WFDC10A RPS13 BCL2L12 GRK1 TEK SCG2 GNB5
PAK1 WNT5B CISH DEPTOR MKKS SIM2 STRADB YBX1 SIRT2 PSMC4 PHF12 PRKCQ TBX3 HNF4A CRYAB CDC42 SREBF2 S100A11 SPTBN4 MMP26 RPS3A MMP3 SMYD2 SORL1 DNAJC17
P2RX7 HASPIN PLA2G10 SYCP2 ZNF496 KNG1 CHAD PSEN2 SECISBP2 TMOD4 PID1 IBTK MXI1 SRCIN1 PAX6 MC1R NFXL1 SMURF2 OXSR1 ACTN4 HYOU1 TRIM25 AEBP2 CFLAR ERCC5
A4GNT NTF3 OAZ2 PSMB6 ZBTB4 CAPZA1 E4F1 FIG4 HTRA1 P2RY12 CARD14 GRID2IP MED28 PDCD1LG2 DKK3 NAB2 PSMB10 AIM2 PAIP2 PLCG2 ARF4 TFAP2C MICAL1 AQP1 RUNX3
PSMA1 SH3RF2 PFKL NIF3L1 IRF7 CTDSPL FBXW7 ADAMTS7 AGO1 CNOT6 FOSB SF1 APEX1 SMYD3 MRTFA SIX4 REG3A PXK SUPV3L1 MAP2K6 NOTCH4 ZFYVE9 SERPINA9 ELF1 DKK2
SPINK13 ZEB2 API5 NF2 CITED2 FKBP1A SSTR5 SHOX2 DAB1 CYP26A1 BIRC5 CUL2 PLXNA3 WFDC12 AHRR ZNF157 HTR6 USF1 BUB1 E2F6 WNT9B WASF2 ADRA1D IFNL1 AJUBA
GRM7 CD44 PCNT ARHGDIA LMOD1 PPP1R15A DLG5 NLRC3 PSMA3 PLXNB3 PTTG1 HLA-DOB TNFRSF14 PPP1R12A RUFY3 TRABD2A IL36RN KDM3A BIRC2 USP19 FMN2 DUSP14 CELF1 IL6ST MAX
KDM4A MT1E CDX4 GRIK1 HMGA1 G2E3 BECN1 ADM CDK9 STC2 RAP1A SLC27A1 INHA SLURP1 HELT ADD1 SNX14 STK11 CD74 NR1H3 SDHAF2 HDAC8 GCFC2 LBX1 DVL3
FLOT2 GAS6 ESPL1 OAZ3 POU4F1 ZNHIT1 NUPR1 LMO2 LIMK1 NUP62 RASAL1 PDE3A GBA1 LST1 PPP1R35 PSMA2 HOXC6 ANGPTL3 ARF1 EPS15 PSMD10 TRAF6 MYOC BTG3 RFWD3
NKD2 ANKRD6 IL7 DACT1 XBP1 PER1 CIC ANXA3 FYN ZBTB1 CMKLR1 GLI1 WNT11 FUOM GRIA1 TRIB2 MESP1 INTU LATS2 DRC4 FOXP2 SMAD4 CDK1 LECT2 TNFAIP8
CDC34 TCF7L1 NDRG4 EVL LYPLAL1 HMGB1 CCNT1 PTPN3 TNF CDH1 DNAJB8 STUB1 PIAS4 DNAJB1 PBLD MAP6D1 RHOQ PSMB1 CAPZA2 IL13 RXRA RREB1 IL12B TRAF3 UACA
ELFN2 TPR IL20RB GFPT1 PPP1R14C CBY1 EEF1E1 FZD5 MOS MYC IL7R NEFL RBM26 LEFTY1 XRCC5 AAMDC DUSP26 RYBP NFIX MBD4 HES7 ARHGDIG SPRY1 NFATC2 PPP1R1B
NKX6-3 RTN4 NAE1 ACAA2 RAB11FIP5 LEO1 DHX34 AIF1 PDE6G CDC123 CDC6 PLAAT4 DRD5 KLHL20 FBN2 PPEF2 NPM1 MDM2 ONECUT2 DACT3 XPC PRKDC C1QTNF1 WNT1 ADRB3
RGS8 KIRREL1 ZIC2 PIM3 SETX FCN3 SUPT6H FGF12 ATAD3A KCNE1 IGF1R SERPINB8 PDCD10 CD36 PSMD13 NTRK1 RNPS1 PPARD TIMP2 CDKN2A UBE2E1 SAP30 CIT OPHN1 PLAAT3
CCL21 N4BP2L2 TLCD3B FHOD3 PRAME PRKCA TGFB2 CDKN2D PAM16 GORASP1 TDRD9 MEN1 GCLC JAM2 TMBIM6 HMBOX1 FKBP15 GABARAPL2 CD86 AP2A1 NLRP12 TOB2 PLCB1 BTG2 ILF3
NEDD4 TONSL TDP2 LRRC15 ITCH TRIM22 MARCHF8 DMBX1 CHL1 NTSR1 PPP1CB ONECUT1 SLIT2 ZNF24 PARP16 COL3A1 ZFYVE1 SERPINF1 NME6 IL33R TFPI STC1 RSF1 RTKN IGF1
CLK2 LOXL2 NIBAN1 EIF2AK4 CUL4A SCRIB TNFRSF1A NTN1 PRRX1 UHRF1 GFRA2 MAP4K4 DDIT3 POR PPP2R5A CALCRL ZHX1 OMA1 TNRC18 PTH1R PADI2 OXR1 MUC22 PPP3CA PTPRO
DNAJC5 ARFGEF1 FOXF2 DEDD ZNF488 RASD1 ACADVL HSPBP1 THOC6 ALOX12 PDS5B ROR2 ADGRG1 ZNF202 HIF1AN PRAMEF22 PRKD1 TRIM37 DNAJA4 SPX BACE2 PRKCG NAT8B PTPN2 ELK3
LRP4 GPX2 ALDH1A2 NR1D1 FOXO3 MBD2 SCG5 TNFRSF8 BHLHE22 COL2A1 SCGB3A1 PDCD5 TEX11 CHSY1 CRLF1 NME1 BRCA1 KCNIP3 SMAD2 PAFAH2 FOXS1 ELF3 NACC1 MBIP SMARCC2
VPS35 RPH3AL ROS1 FOXF1 CREM TNFAIP6 CRP ADAM22 ASCL2 TPT1 DUS2 NPY5R YAP1 CGREF1 FRZB ACKR3 PEX2 E2F3 FCER1G NACC2 STMN2 GLO1 APOA2 TNIP3 NUAK1
NAA15 MED24 GAS2 SERPINB4 ABHD5 AHSG CYP1B1 APOE LGMN RNF5 SCAI NENF GJA5 DGKI NKX2-1 PSEN1 RAP1GAP2 BUB3 IL4R PTPA PHF8 NEURL1 TMEM67 ITGAV IVNS1ABP
PFN2 AARS1 TCHP USP2 RNF10 ATXN1L PLN TOP2B STK38 CCM2L MAP3K20 OSR2 GRK6 PSMA5 EGR3 WFDC8 NRXN1 WNT3 SH3BP5 CXCR2 SUZ12 SFMBT1 SERPINI1 NEK11 CER1
FGF9 GTF2H1 PPP1R8 GJA1 ZFYVE28 MIXL1 ATAD1 PLAU ERCC2 MEIS2 SRGAP2C ZC3HC1 PRAMEF1 MED21 KRIT1 GSTO1 LDB2 ERN1 NFE2L3 TLX2 CNOT3 LDLRAD4 GAS2L1 HDAC3 POLR1E
CCN1 SERPINA11 SEMA4A ANAPC2 APOC1 RAB11FIP1 IFIT3 IGFBP7 SLC18A2 DNAJC1 MEIS3 PPP1CA FERD3L ROBO2 ASPM CXCL14 EZH2 NPPA HRG RUNX2 ITGA1 CST7 ANKLE2 HEXIM1 CTSH
SATB2 TARBP2 CST3 TNIP1 MMRN2 SERPINE3 ETS1 RBX1 MLX HERC5 KDM5A HOXB3 DDX39B ABCE1 ZC3H14 HMGA2 TACSTD2 NUBP1 RAB33B FGF4 AGT SOCS6 BASP1 GPS1 NR0B1
IFT57 APOH TMF1 RNF167 TAF9 RAC1 CCN6 MSH6 GRK7 CD59 LTK EGF ZNF385A LZTS2 CD38 ERBB2 KIF25 ADRA1B HESX1 EN1 MED17 TWIST2 BAG6 WDR81 GLIS1
DNAJC3 RASIP1 PAK1IP1 SESN1 PRKAR2A BIRC8 POU3F3 CAB39 SOX5 RTF1 NLRC4 CASQ2 CDKN2AIP YWHAG ZNF423 ZNF16 PPP3CB RPL13A USP9X DAND5 CCR5 SETDB1 EFNB2 RIOX1 BBS2
UBE2D3 CARD19 ZNF639 SNX12 CDC23 UBTF STRN SEMA4D PRMT3 BTRC PALM3 NIPBL RGS4 TNIP2 MT3 RASA4 MEPE PPP1R14D ZNF345 CTHRC1 IL18BP TIMELESS HS3ST5 TSPAN8 GPR149
LHX4 TIPRL ADGRB1 BCL6B NR1H2 UBE2C ANAPC4 CSN2 GNG4 RGS7BP MED1 TCF25 POU2F3 UCHL1 GAS1 RPS3 DEFB114 WAS SEMA3E TBL1Y CIDEA B4GALT7 FOXC1 UCN GREM2
ACHE GRK5 ADNP2 HDAC7 EIF2AK1 LTBP3 TLR4 USP7 NCKAP1L SUPT5H WARS1 CLSPN OPTC SOCS1 AP2B1 LILRB4 RAP1B IGF2BP1 CTLA4 PAWR PHF14 NODAL NMB HMSD RHOB
ZNF503 ADIPOR1 MARCHF5 OAS1 POU3F4 LIN28A RNASEH2B MAS1 ZBTB20 AMIGO2 LEF1 UTS2 PBK NELFA APOBEC3F SPRED3 HBZ C1QTNF12 PTPRJ G3BP2 FXR1 HNRNPAB ARHGEF1 SEMA6D BECN2
GAS2L3 ZNF256 CDKN2B PTPRN2 ADAMTS12 BPIFB1 GRK2 IL10 GABBR2 ARID4B FER HOPX FGB SERPINB12 MYO18A SRGAP1 SP3 EPS15L1 ATG12 C4BPA RGS7 GATA2 POLR2J BCL3 ATN1
SPINT3 PPP1R27 TXN GPR15LG GSK3A TBXT SCYL2 THBS4 MAFB CNKSR3 IL12A ZWINT CPB2 TCAF2 ZWILCH BMP10 FUZ GTF2I HBP1 KREMEN2 BHLHA15 PLCL2

Gene set: negative regulation of biological process
Any process that stops, prevents, or reduces the frequency, rate or extent of a biological process. Biological processes are regulated by many means; examples include the control of gene expression, protein modification or interaction with a protein or substrate molecule. (Gene Ontology, GO_0048519)
Link: http://amigo.geneontology.org/amigo/term/GO:0048519
